Organism: Homo sapiens
Source: Enrichr library DisGeNET
Set type: genes associated with a disease
Resource: https://www.disgenet.org

Genes (26):
BCAS3, BRCA1, CCND1, CD44, CDX2, COMT, CYP17A1, CYP19A1, CYP1B1, ESR1, FOXP3, GSTM1, GSTT1, HSD17B1, IGF1, IGFBP3, LEP, LEPR, LHCGR, MDM2, NAT2, NQO1, RSF1, TP53, UGT1A1,
VDR

Gene list: Premenopausal breast cancer
